Organism: Drosophila melanogaster
Source: Gene Ontology annotations
Aspect: biological process
Evidence codes: IBA biological aspect of ancestor; IC inferred by curator; IEA electronic annotation; IGI genetic interaction; IMP mutant phenotype; NAS non-traceable author statement

Genes annotated directly (9):
- Skel (Skeletor): involved in, NAS PMID:11470815
- Lam (Lamin): involved in, IMP PMID:15054108
- fs(1)Ya (female sterile (1) Young arrest): involved in, IMP PMID:19627584
- kuk (kugelkern): involved in, IMP PMID:16421189
- LBR (Lamin B receptor): involved in, IC PMID:15054108
- klar (klarsicht): involved in, IGI with Msp300 PMID:22927463; IBA
- Msp300 (Muscle-specific protein 300 kDa): involved in, IGI with klar PMID:22927463; IEA
- Topors (Topoisomerase I-interacting protein): involved in, IMP PMID:16209949
- jar (jaguar): involved in, IMP PMID:7790355

Further genes annotated to more specific terms (93):
- alphaTub67C (alpha-Tubulin at 67C)
- Ankle2 (Ankle2)
- Arp6 (Actin-related protein 6)
- atlas (atlas)
- CG14835 (uncharacterized protein)
- CG42355 (uncharacterized protein)
- CG42383 (uncharacterized protein)
- CG5498 (uncharacterized protein)
- CG7137 (uncharacterized protein)
- Chd1 (Chromodomain-helicase-DNA-binding protein 1)
- Cnep1r1 (CTD nuclear envelope phosphatase 1 regulatory subunit 1)
- Cog1 (Component of oligomeric golgi complex 1)
- Cog2 (Component of oligomeric golgi complex 2)
- Cog3 (Component of oligomeric golgi complex 3)
- Cog4 (Component of oligomeric golgi complex 4)
- Cog6 (Component of oligomeric golgi complex 6)
- Cog7 (Component of oligomeric golgi complex 7)
- Cog8 (Component of oligomeric golgi complex 8)
- coil (coilin)
- ctp (cut up)
- Dd (Dullard)
- dhd (deadhead)
- Diap1 (Death-associated inhibitor of apoptosis 1)
- emb (embargoed)
- FLASH (FLICE-associated huge protein)
- fws (four way stop)
- Gp210 (Glycoprotein 210 kDa)
- Hira (hira)
- His2Av (Histone H2A variant)
- HP1e (Heterochromatin Protein 1e)
- Hus1-like (Hus1-like)
- hyd (hyperplastic discs)
- Iswi (Imitation SWI)
- jumu (jumeau)
- kud (kuduk)
- LamC (Lamin C)
- lncRNA:Hsromega (Heat shock RNA omega)
- Lpin (Lipin)
- mamo (maternal gene required for meiosis)
- MAN1 (MAN1)
- msk (moleskin)
- msps (mini spindles)
- Mst77F (Male-specific transcript 77F)
- Mst77Y-13 (Male-specific transcript 77Y 13)
- Mst77Y-7 (Male-specific transcript 77Y 7)
- mxc (multi sex combs)
- Myc (Myc)
- Nap1 (Nucleosome assembly protein 1)
- Ndc1 (Nuclear division cycle 1)
- Nemp (Nuclear envelope integral membrane protein)
- Nin (Ninein)
- Nlp (Nucleoplasmin)
- Nph (Nucleophosmin)
- Nup153 (Nucleoporin 153kD)
- Nup188 (Nucleoporin 188kDa)
- Nup205 (Nucleoporin 205kD)
- Nup35 (Nucleoporin 35kDa)
- Nup358 (Nucleoporin 358kD)
- Nup54 (Nucleoporin 54kD)
- Nup93-1 (Nucleoporin 93kD-1)
- Nup93-2 (Nucleoporin 93kD-2)
- Ote (Otefin)
- P32 (P32)
- p47 (p47)
- pAbp (poly(A) binding protein)
- pal (paternal loss inducer)
- Parg (Poly(ADP-ribose) glycohydrolase)
- Parp1 (Poly-(ADP-ribose) polymerase 1)
- pelo (pelota)
- polo (polo)
- Prosalpha6T (Proteasome alpha6 subunit, Testis-specific)
- ProtA (Protamine A)
- ProtB (Protamine B)
- Prtl99C (Protamine-like 99C)
- Ran (Ran)
- Rbfox1 (RNA-binding Fox protein 1)
- scat (scattered)
- shrb (shrub)
- Sirt2 (Sirtuin 2)
- sle (slender lobes)
- snky (sneaky)
- sra (sarah)
- tacc (transforming acidic coiled-coil protein)
- Tmem43 (Transmembrane protein 43)
- Tpl94D (Transition protein-like 94D)
- twe (twine)
- vito (viriato)
- Vps20 (Vacuolar protein sorting 20)
- Vps60 (Vacuolar protein sorting 60)
- wash (washout)
- WDR79 (WD repeat domain 79)
- wisp (wispy)
- yuri (yuri gagarin)

GO term: nucleus organization
A process that is carried out at the cellular level which results in the assembly, arrangement of constituent parts, or disassembly of the nucleus.
Identifier: GO:0006997
Synonyms: nuclear organisation; nuclear organization
Parent terms: is a organelle organization
Child terms with annotated genes: karyogamy (5); nuclear envelope organization (23); nuclear pore organization (12); nucleolus organization (9); spermatid nucleus differentiation (28); spermatid nucleus elongation (11); nuclear body organization (11); female pronucleus assembly (2); male pronucleus assembly (11); nuclear pore localization (3)
